regulation of ATF6-mediated unfolded protein response
Macaca mulatta, Gene Ontology annotations

Any process that modulates the frequency, rate or extent of the ATF6-mediated unfolded protein response.

Identifier: GO:1903891
Synonyms: regulation of activating transcription factor 6 signaling in unfolded protein response; regulation of ATF6 branch of UPR; regulation of endoplasmic reticulum unfolded protein response; ATF6 signaling; regulation of UPR signaling by ATF6 stress sensor
Parent terms: is a regulation of endoplasmic reticulum unfolded protein response
Regulates: regulates ATF6-mediated unfolded protein response
Child terms with annotated genes: negative regulation of ATF6-mediated unfolded protein response (2); positive regulation of ATF6-mediated unfolded protein response (1)
Aspect: biological process
Evidence codes: IEA electronic annotation

Genes annotated directly (2):
- ATF6B (activating transcription factor 6 beta): involved in, IEA
- ATF6 (activating transcription factor 6): involved in, IEA

Further genes annotated to more specific terms (1):
- WFS1 (wolframin ER transmembrane glycoprotein)
